Immature neuron, Cortex
Homo sapiens, CellMarker 2.0

Cell Ontology: CL:0000540
Papers: Human ALS/FTD brain organoid slice cultures display distinct early astrocyte and targetable neuronal pathology. Nature neuroscience 2021 (PMID 34675437)
Tissue: Cortex
Condition: normal

Marker genes (2):
- CUX2 (cut like homeobox 2): experiment (PMID 34675437)
- GAD2 (glutamate decarboxylase 2): experiment (PMID 34675437)
